Organism: Homo sapiens
Source: miEAA, miRBase Cluster precursor

microRNAs (5):
- hsa-mir-4749
- hsa-mir-6799
- hsa-mir-4751
- hsa-mir-4750
- hsa-mir-6800

microRNA set: chr19 49791866 49933137
